GO term: cilium movement involved in cell motility
Species: Caenorhabditis elegans
Database: Gene Ontology annotations
Description: Movement of cilia mediated by motor proteins that contributes to the movement of a cell.
Identifier: GO:0060294
Parent terms: is a cilium movement; part of cilium-dependent cell motility
Child terms with annotated genes: flagellated sperm motility (4)
Aspect: biological process
Evidence codes: IBA biological aspect of ancestor; IEA electronic annotation

Genes annotated directly (4):
- che-3 (Cytoplasmic dynein 2 heavy chain 1): involved in, IBA
- dhc-3 (Dynein Heavy Chain): involved in, IBA
- gasr-8 (uncharacterized protein): involved in, IBA
- R02E12.4 (Tektin): involved in, IEA; IBA

Further genes annotated to more specific terms (3):
- pezo-1 (Piezo-type mechanosensitive ion channel component 1)
- cfap-20 (Cilia- and flagella-associated protein 20)
- inpp-5K (Inositol polyphosphate 5-phosphatase)
